Organism: Homo sapiens
Source: Enrichr library PFOCR Pathways 2023
Set type: genes read from a pathway figure of a published paper
Resource: https://pfocr.wikipathways.org/

Genes (14):
AGRP, EGFR, FOXO1, GRB2, JAK2, MTOR, NPY, PLP2, POMC, PTEN, RS1, SOCS3, SRC, STAT3

Gene list: PMC7765557 F2
Study: PMC7765557
